Organism: Homo sapiens
Source: DSigDB
Evidence: approved drug, ChEMBL activity

Targets (4):
- GFER (growth factor, augmenter of liver regeneration): AC50 7499.0 nM
- KDM4A (lysine demethylase 4A): Potency 79432.8 nM
- EHMT2 (euchromatic histone lysine methyltransferase 2): Potency 35481.3 nM
- CYP3A4 (cytochrome P450 family 3 subfamily A member 4): Potency 6309.6 nM

Compound: Phenelzine sulfate
